CD300E (Homo sapiens): relations recorded in curated interaction databases

CD300E interacts with ATF6 (IntAct/BioGRID) [PMID 28514442]; CD300A (IntAct) [PMID 20959446]; CD300C (IntAct) [PMID 20959446]; CD300LB (IntAct) [PMID 20959446, 29051512]; CD300LD (IntAct) [PMID 22291008]; CD300LF (IntAct) [PMID 20959446]; CLYBL (BioGRID) [PMID 33961781]; CTXN3 (IntAct/BioGRID) [PMID 32296183]; HLA-A (IntAct) [PMID 28514442]; LYPLAL1 (BioGRID) [PMID 33961781]; PKD2 (IntAct/BioGRID) [PMID 28514442]; POMT2 (BioGRID) [PMID 33961781]; RAP1B (BioGRID) [PMID 33961781]; RMDN1 (BioGRID) [PMID 33961781]; SERPINA10 (BioGRID) [PMID 33961781]; SPPL2B (IntAct/BioGRID) [PMID 28514442, 33961781]; STX8 (IntAct/BioGRID) [PMID 32296183]; TMEM67 (IntAct/BioGRID) [PMID 28514442]; TRARG1 (BioGRID) [PMID 32296183]; TYROBP (HPRD) [PMID 15557162].